# chiasma

Organism: Rattus norvegicus
Source: Gene Ontology annotations
Aspect: cellular component
Evidence codes: ISO sequence orthology

A connection formed between chromatids, visible during meiosis, thought to be the point of the interchange involved in crossing-over.

Genes annotated directly (2):
- Mlh1 (mutL homolog 1): located in, ISO
- Mlh3 (mutL homolog 3): located in, ISO

Identifier: GO:0005712
Parent terms: is a cellular anatomical structure; part of condensed nuclear chromosome
